Organism: Danio rerio
Source: FishEnrichr library GO Biological Process GeneRIF Predicted zscore
Set type: genes predicted for the term from their co-expression with genes already linked to it

Genes (106):
ackr3b, adgra2, ajuba, alcamb, amotl2a, bmp2a, boc, cdh2, cdon, cdx4, cemip2, cers2b, col12a1a, col12a1b, col18a1a, col1a1a, col1a1b, col2a1b, col4a5, col4a6, crabp2a, crabp2b, creb3l2, cyp26b1, dld,
dlx3b, dlx5a, dusp6, efnb2b, enpp2, ephb4a, ephb4b, erbb2, fbn3, fgf3, fgfr1a, fgfr2, foxc1a, foxc1b, fras1, frem1b, frem3, fzd2, fzd7a, gli1, gli2a, gli2b, gpc4, greb1, grhl1,
hapln1a, hes1, hmcn2, hoxb1a, hoxc9a, hspg2, igf2bp1, inppl1a, ism1, itga8, jag1b, jupa, klf6a, kremen1, krt8, lama1, lamb1a, lum, meis3, meox1, mmp11a, mmp14a, mmp15b, mmp2, myf5,
myh10, net1, nkx2.7, nog1, notch3, pdgfra, pes1, plod1a, pmela, prdm5, quob, selenon, serpinh1b, sfrp2, sfrp5, smo, sox9a, sparc, sulf1, tfap2c, tp63, vangl2, vclb, vwa2, wnt2,
wnt3a, wnt5b, wwtr1, yap1, ybx1, znf703

Gene list: ossification involved in bone maturation (GO:0043931)
